Gene list: Regulatory T (Treg) cell_Undefined_Mouse
Species: Mus musculus (genes given as human orthologs)
Database: Harmonizome dataset CellMarker Gene-Cell Type Associations
Description: Regulatory T (Treg) cell cell from Undefined tissue from Mouse (CL_0000815) (CellMarker)
Set type: cell type
Association: gene-cell type associations by data aggregation
Measurement: association by data aggregation

Genes (17):
- ACP2 (acid phosphatase 2, lysosomal)
- CD109 (CD109 molecule)
- CD3E (CD3 epsilon subunit of T-cell receptor complex)
- CNOT6 (CCR4-NOT transcription complex subunit 6)
- CTLA4 (cytotoxic T-lymphocyte associated protein 4)
- FOXP3 (forkhead box P3)
- IKZF2 (IKAROS family zinc finger 2)
- IKZF4 (IKAROS family zinc finger 4)
- IL1R1 (interleukin 1 receptor type 1)
- IL2RA (interleukin 2 receptor subunit alpha)
- LAG3 (lymphocyte activating 3)
- MKI67 (marker of proliferation Ki-67)
- NELL1 (neural EGFL like 1)
- NT5E (5'-nucleotidase ecto)
- REL (REL proto-oncogene, NF-kB subunit)
- STAT5A (signal transducer and activator of transcription 5A)
- TNFRSF18 (TNF receptor superfamily member 18)
